Organism: Homo sapiens
Source: MSigDB 2026.2.Hs, WikiPathways

Members (7):
- ACE (angiotensin I converting enzyme)
- ACE2 (angiotensin converting enzyme 2)
- AGT (angiotensinogen)
- AGTR1 (angiotensin II receptor type 1)
- MAS1 (MAS1 proto-oncogene, G protein-coupled receptor)
- REN (renin)
- TMPRSS2 (transmembrane serine protease 2)

Set: WP_SARS_COV_2_AND_ACE2_RECEPTOR_MOLECULAR_MECHANISMS
SARS CoV 2 and ACE2 receptor molecular mechanisms
Exact source: WP4883
